regulation of protein localization to cell cortex (GO:1904776)
Homo sapiens, miEAA, GO Annotations indirect mature

microRNAs (41):
hsa-let-7b-5p hsa-let-7e-5p hsa-miR-100-5p hsa-miR-10b-3p hsa-miR-1224-3p hsa-miR-1233-5p hsa-miR-124-3p hsa-miR-1301-3p hsa-miR-1322 hsa-miR-155-5p hsa-miR-16-5p hsa-miR-183-5p hsa-miR-210-3p hsa-miR-22-3p hsa-miR-2276-3p hsa-miR-296-5p hsa-miR-3120-3p hsa-miR-3150b-3p hsa-miR-335-5p hsa-miR-3616-3p hsa-miR-3665 hsa-miR-3686 hsa-miR-4660 hsa-miR-4689 hsa-miR-4708-3p
hsa-miR-4779 hsa-miR-4784 hsa-miR-5047 hsa-miR-505-5p hsa-miR-509-3-5p hsa-miR-5189-3p hsa-miR-593-5p hsa-miR-657 hsa-miR-6778-5p hsa-miR-6827-5p hsa-miR-6858-5p hsa-miR-874-3p hsa-miR-874-5p hsa-miR-877-5p hsa-miR-92a-1-5p hsa-miR-942-3p
